Organism: Gallus gallus
Source: Gene Ontology annotations
Aspect: molecular function
Evidence codes: IBA biological aspect of ancestor; IEA electronic annotation

Genes annotated directly (2):
- IL1R2: enables, IEA; IBA
- IL1RAP: enables, IEA; IBA

Genes annotated directly: enables, IEA (5):
IL33R IL1RL2 IL1R1 IL18R1 IL18RAP

GO term: interleukin-1 receptor activity
Combining with interleukin-1 to initiate a change in cell activity. Interleukin-1 is produced mainly by activated macrophages and is involved in the inflammatory response.
Identifier: GO:0004908
Synonyms: IL-1 receptor activity; IL-1R
Parent terms: is a cytokine receptor activity
Child terms with annotated genes: interleukin-1, type I, activating receptor activity (2); interleukin-1, type II, blocking receptor activity (1)
